microRNA set: neurotrophin TRKB receptor binding (GO:0005169)
Species: Mus musculus
Database: miEAA, GO Annotations indirect mature

microRNAs (22):
mmu-let-7d-5p, mmu-miR-124-3p, mmu-miR-129-5p, mmu-miR-149-5p, mmu-miR-1a-3p, mmu-miR-204-5p, mmu-miR-206-3p, mmu-miR-211-5p, mmu-miR-30a-5p, mmu-miR-30d-5p, mmu-miR-34b-5p, mmu-miR-381-3p, mmu-miR-452-5p, mmu-miR-495-3p, mmu-miR-5098, mmu-miR-5101, mmu-miR-541-5p, mmu-miR-543-3p, mmu-miR-590-3p, mmu-miR-669b-5p, mmu-miR-744-5p, mmu-miR-762
